Organism: Homo sapiens
Source: ChEA3 tissue library, lung
Content: genes co-expressed with the factor in samples of this tissue

Co-expressed genes (300):
ST8SIA5, ST8SIA3, CLVS2, STXBP5L, KCNH5, ELAVL4, SYT4, UNC79, PEX5L, NOL4, SV2B, SCG3, TAGLN3, ILDR2, KCNH8, UGT2A1, PROX1, RIMS2, ASXL3, SLC18A1, SLCO5A1, MYO3A, DGKB, DDC, VN1R11P,
MAPT, SCN2A, KCNH7, KSR2, CSMD3, CBFA2T2, ASCL1, BSN, DCX, BEST3, NRXN1, KCNMB2, PPFIA2, NKX2-2, DTNA, SCN3A, KCNA1, CNTNAP2, USP41P, PGBD5, ATCAY, NXPH1, SEZ6L, ADAM22, GHRH,
ISL1, TMOD2, RGS8, KLHL1, MAGEC1, INSM1, CNKSR3, MAPK4, RNF182, GRIA2, GALNT8, POU6F2, GRP, SPHKAP, KCNB2, GRM4, MYT1L, SH3GL2, KLHL14, ADCY1, CSRNP3, RP11-718L23.1, RPS6KL1, HEPACAM2, FRRS1L,
UGT2A2, PPM1E, ONECUT2, RIMBP2, RP11-272M24.2, GNG4, RASSF6, DUSP26, GPR6, MCF2L2, SEPTIN3, RP11-618I10.1, CLSTN2, RP3-403A15.5, CNTN5, MAGEB1, CADPS, TRBV23OR9-2, GABRG3, SRSF1P1, SCGN, KCNC1, LGALS14, RBFOX1, CTD-2134P3.2,
RETNLB, GRM2, KCTD16, CSMD2, FZD3, ESRRG, RIT2, LINGO2, UGT8, UNC80, FAM221A, MAST1, ZIC3, SLCO1A2, TRIM67, FAM135B, OPRD1, TTBK1, ADD2, NEGR1, RAB3IP, CCP110, SGSM1, AMBN, PLEKHG4B,
COL22A1, SLC5A12, RALYL, CNTN2, LINC02898, FOXD4L5, KIF5C, TMEM178B, MGAT4C, LRRTM4, ATP6V0CP2, MARCHF11, NWD2, CFAP92, RET, RP11-104C4.2, EYS, SACK1F, MPPED2, DLX1, ANKLE1, SLC6A5, LRTM3, TRIM9, C4BPB,
VENTXP5, GSG1, ACTL6B, TEX9, SLC22A20P, PSIP1, RP11-402K9.1, WNK3, TBC1D32, DPY19L2P2, TMEM121B, RP5-1063M23.3, SPP2, DPY19L2P1, CYB5R5, DNAJC6, EPPIN, HERC2P8, TRIM36, HERC2P5, IGFL4, AC008072.1, AKAIN1, ZNF519, RGSL1,
PRL, RP11-526A4.1, ABCC8, RP11-153M7.3, CDH8, TECRL, INO80C, RGMA, RP11-306K13.1, GADL1, UTS2B, SLC14A2, RP11-74M13.4, SEH1L, GLIPR1L2, TUNAR, OR4A14P, BBS5, RPS6KA5, TPTE2P2, NKAIN2, MS4A4E, ZSCAN30, SRD5A1, LDHAL6CP,
NNT, SOX1, SLC2A5, STMN2, DUX4L26, RP3-422G23.4, L2HGDH, CT476828.21, CT476828.5, SULT1C5P, VWA5B2, RP11-307A17.2, RP1-76C18.1, MTARC1, ZNF793, SLC22A25, DSCAM, SPANXN2, GRIN2B, XKR9, REDIC1, SEC11C, POTEI, ACSM2A, HTN1,
SPINK9, RP1L1, ZNF620, AP002962.1, ZNF124, ZNF726, STK33, SCIN, ZNF705G, GNRHR2, NIBAN3, PCDHA4, TNR, PACRGL, MTCO1P1, MYO15A, RDH16, KCNB1, RP11-192H23.4, GALR1, SLC22A8, PATE4, MAPK8IP2, NXNL2, SLC7A14,
MYLK3, SLC12A1, DUX4L19, RP11-308D16.2, DYNAP, TTL, CECR7, HTN3, AL023806.1, FAR2P1, C2CD3, C12orf60, GSTM3P1, SHC4, RPL3L, KLHL33, GYG2P1, FAM47E, CRYBB2P1, ZKSCAN3, PDE6A, PIK3C3, RP11-385J1.3, UNC13A, TMEM212,
RP5-1000K24.2, SLC13A3, ZNF385C, SLIT1, STMN1, REXO1L1P, KRTAP5-3, CES3, SCART1, CDC27P3, POTEC, ZNF670-ZNF695, SFXN2, CHP2, HTRA4, KCND2, CYB5R4, DNAH8, ZNF493, RP11-10O17.1, ADH4, TTC7B, EFCAB3, ANKRD20A8P, NPAP1

Transcription factor: ST18 (ST18 C2H2C-type zinc finger transcription factor)
